# protein N-acyltransferase activity

Organism: Bos taurus
Source: Gene Ontology annotations
Aspect: molecular function
Evidence codes: IEA electronic annotation

Catalysis of the reaction: an acyl-CoA + L-lysyl-[protein] = N6-acyl-L-lysyl-[protein] + CoA + H+.

Genes annotated directly (1):
- KAT2A (lysine acetyltransferase 2A): enables, IEA

Further genes annotated to more specific terms (37):
- ABHD14B (abhydrolase domain containing 14B)
- ATAT1 (alpha tubulin acetyltransferase 1)
- ATF2 (activating transcription factor 2)
- BLOC1S1 (biogenesis of lysosomal organelles complex 1 subunit 1)
- BRPF1 (bromodomain and PHD finger containing 1)
- BRPF3 (bromodomain and PHD finger containing 3)
- CLOCK (clock circadian regulator)
- CREBBP (CREB binding protein)
- EP300 (E1A binding protein p300)
- ESCO1 (establishment of sister chromatid cohesion N-acetyltransferase 1)
- GTF2B (general transcription factor IIB)
- GTF3C4 (general transcription factor IIIC subunit 4)
- HAT1 (histone acetyltransferase 1)
- ING3 (inhibitor of growth family member 3)
- ING4 (inhibitor of growth family member 4)
- JADE1 (jade family PHD finger 1)
- KAT14 (lysine acetyltransferase 14)
- KAT2B (lysine acetyltransferase 2B)
- KAT5 (lysine acetyltransferase 5)
- KAT6A (lysine acetyltransferase 6A)
- KAT6B (lysine acetyltransferase 6B)
- KAT7 (lysine acetyltransferase 7)
- KAT8 (lysine acetyltransferase 8)
- MCM3AP (minichromosome maintenance complex component 3 associated protein)
- MEAF6 (MYST/Esa1 associated factor 6)
- NAA10 (N-alpha-acetyltransferase 10, NatA catalytic subunit)
- NAA11 (N-alpha-acetyltransferase 11, NatA catalytic subunit)
- NAA20 (N-alpha-acetyltransferase 20, NatB catalytic subunit)
- NAA30 (N-alpha-acetyltransferase 30, NatC catalytic subunit)
- NAA40 (N-alpha-acetyltransferase 40, NatD catalytic subunit)
- NAA50 (N-alpha-acetyltransferase 50, NatE catalytic subunit)
- NAA60 (N-alpha-acetyltransferase 60, NatF catalytic subunit)
- NCOA1 (nuclear receptor coactivator 1)
- NCOA3 (nuclear receptor coactivator 3)
- PHF10 (PHD finger protein 10)
- TAF1 (TATA-box binding protein associated factor 1)
- TAF9 (TATA-box binding protein associated factor 9)

Identifier: GO:0140186
Synonyms: protein acyltransferase activity
Parent terms: is a acyltransferase activity, transferring groups other than amino-acyl groups; is a catalytic activity, acting on a protein
Child terms with annotated genes: protein N-acetyltransferase activity (38)
